COLO792
Homo sapiens, Harmonizome dataset CCLE Cell Line Gene Mutation Profiles

disease: malignant melanoma (Cell Line Ontology, CLO_0002560)

Set type: cell line
Association: gene-cell line associations by mutation of gene in cell line
Measurement: gene mutation by hybrid capture sequencing

Genes (246):
ASTN1, SEPTIN9, PRKAA2, UNC79, AKAP9, STARD3, TRPM6, PRKDC, CHL1, PDE4DIP, DFFA, ETV6, SDHD, ADGRG4, MAP3K9, DNAH8, MTUS2, RBBP8, MERTK, PTPRC, ADAM28, DGKB, PTPRD, CREB3L2, EIF4E,
ABCA3, IRAK4, RELA, AAK1, TIAM1, CEP43, CATSPERB, MAP3K20, YWHAH, TP63, LRP2, TLR3, HNF1A, AFF3, PML, RUNX1, RPGRIP1, EPHA3, ACOXL, TFPT, EIF2AK1, COL3A1, TEX14, TERT, OR2L13,
INSRR, SCYL3, NR1H2, GAS7, CSMD3, ERC1, RIPK1, NEK3, TMEM123, ERBB4, CPNE5, ARID1A, TRIB1, LRRC7, SMARCA4, LDHA, FCRL4, LRRK1, TBCK, ETV1, KPNA5, NRBP2, AKAP6, NRK, CLTCL1,
MAP3K14, NEK10, STK25, VHL, MYLK, COQ8B, SLC14A1, MUSK, TRPS1, PDZRN4, PHOX2B, MST1R, HORMAD1, RASGRF1, PNMT, UNC13C, EPHA2, CREBBP, MAST3, MUC1, NUP214, VRK3, CHD1, RGS22, PPP3R2,
GUCY2C, OXSR1, TNIK, IL21R, PLK1, FBXO43, HIF1A, SEMA5B, NCAM1, NOVA1, CACNB2, SRPK1, KSR2, FLNA, MAP3K1, P2RX7, FN1, HSPB8, BCL11B, TCF21, PLK2, BRCA2, INPP5D, PRKCI, PLCG1,
VEGFC, NF1, ADAMTS20, TIE1, FLI1, EHBP1, STK31, CSNK1A1L, DUSP6, LPP, MECOM, ILK, ABL1, CHN1, TAF1L, TTN, PPARD, CARD14, SGK3, PRKCQ, USP6, MAPKBP1, NLRP10, MPL, NFIA,
FANCD2, FNBP1, EPHA5, ZNF608, AIFM1, PPARA, BRSK1, TBK1, INSR, FMN2, ADAM17, E2F1, URB2, RPS6KA5, N4BP2, PTPN11, PCDH15, RAF1, MAP2K2, ALPK2, ITPR1, PTPRU, TLK1, KAT6B, EPHA8,
NPR1, ARHGEF10, FLT1, STK36, PPP3CB, HECW1, PXDN, ELN, SACS, LRP1B, CPAMD8, CASP4, BRSK2, KDR, CCR4, PIK3C2G, CNTN5, TRIM42, PAX3, LAMA1, MAP3K21, ERN2, WDHD1, CCNT1, OBSCN,
AR, GRIA3, KALRN, SPEG, MTOR, JAG2, F8, HEPH, MTCL1, FBN2, AKAP12, TAOK1, SCYL2, CIT, NPR2, DOCK3, KTN1, WT1, EP300, MYO18B, CSNK1A1, HSP90B1, PHKG2, CBL, MET,
RIPK3, GRIN2B, MINK1, SGK2, TENM1, TAF15, ZNF384, PRAG1, PAX5, NOTCH2, PRKCB, CHD5, NACA, KDM5A, DPYD, LRRK2, ITPR2, REM1, CYP2B6, EPHA6, TEC
